pre-miRNA processing
Macaca mulatta, Gene Ontology annotations

A process involved in the conversion of a pre-microRNA transcript into a mature microRNA molecule.

Identifier: GO:0031054
Synonyms: pre-microRNA processing
Parent terms: is a miRNA processing
Aspect: biological process
Evidence codes: IBA biological aspect of ancestor; IEA electronic annotation

Genes annotated directly: involved in, IEA (4):
TUT4, TUT7, AGO2, TARBP2

Genes annotated directly: involved in, IEA; IBA (6):
- AGO4 (argonaute RISC component 4)
- AGO3 (argonaute RISC catalytic component 3)
- AGO1 (argonaute RISC component 1)
- LIN28B (lin-28 homolog B)
- DROSHA (drosha ribonuclease III)
- DICER1 (dicer 1, ribonuclease III)
